L-methionine:oxo-acid transaminase activity
Escherichia coli K-12, Gene Ontology annotations

Catalysis of the reaction: a 2-oxocarboxylate + L-methionine = 4-methylsulfanyl-2-oxobutanoate + an L-alpha-amino acid.

Identifier: GO:0010326
Synonyms: methionine-oxo-acid transaminase activity
Parent terms: is a amino acid transaminase activity
Aspect: molecular function
Evidence codes: IBA biological aspect of ancestor; IDA direct assay; IEA electronic annotation

Genes annotated directly (1):
- ybdL (methionine transaminase): enables, IDA PMID:15280032; IEA; IBA
